Organism: Mus musculus
Source: Gene Ontology annotations
Aspect: biological process
Evidence codes: IDA direct assay; IMP mutant phenotype

Genes annotated directly (2):
- Adgrg1 (adhesion G protein-coupled receptor G1): involved in, IDA PMID:29809138
- Mios (meiosis regulator for oocyte development): involved in, IMP PMID:35022234

GO term: oligodendrocyte progenitor proliferation
The multiplication or reproduction of oligodendrocyte progenitor cells by cell division, resulting in the expansion of their population. Oligodendrocyte progenitors give rise to oligodendrocytes, which form the insulating myelin sheath of axons in the central nervous system.
Identifier: GO:0070444
Synonyms: oligodendrocyte precursor proliferation
Parent terms: is a neural precursor cell proliferation; part of gliogenesis
